Organism: Gallus gallus
Source: miEAA, miRBase Seed family mature

microRNAs (1):
gga-miR-6552-5p

microRNA set: UCUGUCC
